# ATF6B (ATF6-beta) activates chaperones

Organism: Rattus norvegicus
Source: Reactome, Enrichment Map gene sets
Note: members projected from human orthologs

Genes (2):
- Atf6b (activating transcription factor 6 beta)
- Mbtps1 (membrane-bound transcription factor peptidase, site 1)

Identifier: 10186801
